# Lupus Vasculitis, Central Nervous System

Organism: Rattus norvegicus
Source: Rat Genome Database disease ontology annotations
Evidence codes: ISO sequence orthology

Central nervous system vasculitis that is associated with SYSTEMIC LUPUS ERYTHEMATOSUS. Clinical manifestations may include DEMENTIA; SEIZURES; CRANIAL NERVE DISEASES; HEMIPARESIS; BLINDNESS; DYSPHASIA; and other neurological disorders.

Genes annotated directly (4):
- Fcgr3a (Fc gamma receptor 3A): ISO from CTD PMID:26773105
- Ina (internexin neuronal intermediate filament protein, alpha): severity, ISO PMID:20559547
- Itgam (integrin subunit alpha M): ISO from CTD PMID:26773105
- Selp (selectin P): ISO PMID:20179168

Identifier: DOID:9005125
Synonyms: Central Nervous System Lupus; Central Nervous System Systemic Lupus Erythematosis; Lupus Meningoencephalitides; Lupus Meningoencephalitis; Neuropsychiatric Systemic Lupus Erythematosus
Parent terms: is a meningoencephalitis; is a central nervous system vasculitis; is a systemic lupus erythematosus
